# lysosome organization

Organism: Candida parapsilosis CDC317
Source: Gene Ontology annotations
Aspect: biological process
Evidence codes: IEA electronic annotation

A process that is carried out at the cellular level which results in the assembly, arrangement of constituent parts, or disassembly of a lysosome. A lysosome is a cytoplasmic, membrane-bounded organelle that is found in most animal cells and that contains a variety of hydrolases.

Genes annotated directly (1):
- CPAR2_212950 (uncharacterized protein): acts upstream of or within, IEA

Identifier: GO:0007040
Synonyms: lysosome organisation
Parent terms: is a lytic vacuole organization
